Compound: WAY-633345
Species: Homo sapiens
Database: Probes & Drugs

Targets (5):
- TGR: biochemical pActivity 4.3
- RORC (RAR related orphan receptor C): biochemical pActivity 4.85
- ALDH1A1 (aldehyde dehydrogenase 1 family member A1): biochemical pActivity 4.4
- TSHR (thyroid stimulating hormone receptor): biochemical pActivity 4.5
- MAPT (microtubule associated protein tau): biochemical pActivity 4.4
